Organism: Homo sapiens
Source: Harmonizome dataset Pathway Commons Protein-Protein Interactions
Set type: interacting protein
Association: protein-protein associations from low-throughput or high-throughput protein-protein interaction data
Measurement: association by data aggregation

Genes (6):
- GPAA1 (glycosylphosphatidylinositol anchor attachment 1)
- PIGK (phosphatidylinositol glycan anchor biosynthesis class K)
- PIGS (phosphatidylinositol glycan anchor biosynthesis class S)
- PIGT (phosphatidylinositol glycan anchor biosynthesis class T)
- PLAUR (plasminogen activator, urokinase receptor)
- UBC (ubiquitin C)

Set: PIGU
phosphatidylinositol glycan anchor biosynthesis, class U. The protein encoded by this gene shares similarity with Saccharomyces cerevisiae Cdc91, a predicted integral membrane protein that may function in cell division control. The protein encoded by this gene is the fifth subunit of GPI transamidase that attaches GPI-anchors to proteins. [provided by RefSeq, Jul 2008] (NCBI Entrez Gene Database, 128869)
Link: http://www.ncbi.nlm.nih.gov/gene/128869
